# oligodendrocyte development

Organism: Homo sapiens
Source: Harmonizome dataset GO Biological Process Annotations 2025
Set type: biological process
Association: gene-biological process associations from curated gene annotations
Measurement: association by literature curation

The process aimed at the progression of an oligodendrocyte over time, from initial commitment of the cell to a specific fate, to the fully functional differentiated cell. An oligodendrocyte is a type of glial cell involved in myelinating the axons in the central nervous system. (Gene Ontology, GO_0014003)

Genes (17):
- B4GALT5 (beta-1,4-galactosyltransferase 5)
- B4GALT6 (beta-1,4-galactosyltransferase 6)
- CNTNAP1 (contactin associated protein 1)
- EIF2B1 (eukaryotic translation initiation factor 2B subunit alpha)
- EIF2B2 (eukaryotic translation initiation factor 2B subunit beta)
- EIF2B3 (eukaryotic translation initiation factor 2B subunit gamma)
- EIF2B4 (eukaryotic translation initiation factor 2B subunit delta)
- EIF2B5 (eukaryotic translation initiation factor 2B subunit epsilon)
- GPM6B (glycoprotein M6B)
- HES5 (hes family bHLH transcription factor 5)
- MYRF (myelin regulatory factor)
- NSUN5 (NOP2/Sun RNA methyltransferase 5)
- PLP1 (proteolipid protein 1)
- PRDM8 (PR/SET domain 8)
- SOX10 (SRY-box transcription factor 10)
- TPPP (tubulin polymerization promoting protein)
- ZNF488 (zinc finger protein 488)

Link: http://amigo.geneontology.org/amigo/term/GO:0014003
